# bortezomib

Organism: Homo sapiens
Source: DrugCentral

Targets (31):
- CA1 (carbonic anhydrase 1): pKi 5.89; enzyme
- CA12 (carbonic anhydrase 12): pKi 5.23; enzyme
- CA13 (carbonic anhydrase 13): pKi 5.07; enzyme
- CA14 (carbonic anhydrase 14): pKi 5.48; enzyme
- CA2 (carbonic anhydrase 2): pKi 5.94; enzyme
- CA3 (carbonic anhydrase 3): pKi 5.34; enzyme
- CA4 (carbonic anhydrase 4): pKi 5.19; enzyme
- CA5A (carbonic anhydrase 5A): pKi 5.16; enzyme
- CA5B (carbonic anhydrase 5B): pKi 5.17; enzyme
- CA6 (carbonic anhydrase 6): pKi 5.36; enzyme
- CA7 (carbonic anhydrase 7): pKi 5.16; enzyme
- CA9 (carbonic anhydrase 9): pKi 5.47; enzyme
- CMA1 (chymase 1): pIC50 5.92; enzyme
- CTRB1 (chymotrypsinogen B1): pKi 6.49; enzyme
- CTSA (cathepsin A): pIC50 5.04; enzyme
- CTSG (cathepsin G): pKi 6.2; enzyme
- CYP2C19 (cytochrome P450 family 2 subfamily C member 19): pKi 4.745; enzyme
- ELANE (elastase, neutrophil expressed): pKi 5.64; enzyme
- F2 (coagulation factor II, thrombin): pKi 4.89; enzyme
- NFKB1 (nuclear factor kappa B subunit 1): pIC50 8.01; transcription factor
- NFKB2 (nuclear factor kappa B subunit 2): pIC50 8.01; transcription factor
- PSD (pleckstrin and Sec7 domain containing): pKi 7.745; unclassified
- PSMA1 (proteasome 20S subunit alpha 1): inhibitor; mechanism of action; pKi 9.208; enzyme
- PSMB1 (proteasome 20S subunit beta 1): inhibitor; mechanism of action; pIC50 7.28; enzyme
- PSMB10 (proteasome 20S subunit beta 10): pIC50 6.03; enzyme
- PSMB2 (proteasome 20S subunit beta 2): inhibitor; mechanism of action; pIC50 6.23; enzyme
- PSMB5 (proteasome 20S subunit beta 5): inhibitor; mechanism of action; pKi 9.26; enzyme
- PSMB8 (proteasome 20S subunit beta 8): inhibitor; mechanism of action; pIC50 8.09; enzyme
- PSMB9 (proteasome 20S subunit beta 9): pIC50 8.52; enzyme
- PSMD1 (proteasome 26S subunit, non-ATPase 1): pKi 7.745; cytosolic other
- RELA (RELA proto-oncogene, NF-kB subunit): pIC50 8.01; transcription factor
